GO term: ATPase complex
Species: Gallus gallus
Database: Gene Ontology annotations
Description: A protein complex which is capable of ATPase activity.
Identifier: GO:1904949
Parent terms: is a catalytic complex
Child terms with annotated genes: proton-transporting V-type ATPase complex (24); SWI/SNF superfamily-type complex (69)
Aspect: cellular component
Evidence codes: IBA biological aspect of ancestor; IEA electronic annotation

Genes annotated directly (3):
- NSFL1C (NSFL1 cofactor): part of, IBA
- UBXN2A (UBX domain protein 2A): part of, IBA; IEA
- UBXN2B (UBX domain protein 2B): part of, IBA; IEA

Genes annotated directly: part of, IEA (15):
- AMFR (autocrine motility factor receptor)
- BPTF (bromodomain PHD finger transcription factor)
- C23H1ORF109 (chromosome 23 open reading frame, human C1orf109)
- CINP (cyclin dependent kinase 2 interacting protein)
- FAF1 (Fas associated factor 1)
- MYOD1 (myogenic differentiation 1)
- PEX1 (peroxisomal biogenesis factor 1)
- PEX26 (peroxisomal biogenesis factor 26)
- PEX6 (peroxisomal biogenesis factor 6)
- PTPA (protein phosphatase 2 phosphatase activator)
- RBBP4 (RB binding protein 4, chromatin remodeling factor)
- RBBP7 (RB binding protein 7, chromatin remodeling factor)
- SPATA5 (spermatogenesis associated 5)
- SPATA5L1 (spermatogenesis associated 5 like 1)
- UBXN6 (UBX domain protein 6)

Further genes annotated to more specific terms (90):
SMARCC1, MTA3, CECR2, GLTSCR1L, ATP6V0C, HMGXB4, HDAC2, ATP6V0A1, CHRAC1, ATP6V0A2, BRD9, PHF10, MTA2, ATP6V1C1, BAZ2A, ACTL6A, ANP32E, ATP6V1H, LOC776719, ATP6V0A4, LOC107050721, BCL11B, SMARCA4, CHD5, CFDP1,
INO80, TMEM199, ATP6V0D2, ATP6V0B, ATP6V0E1, ATP6V1G3, ATP6AP2, ACTR8, ATP6AP1L, SMARCA2, MBD3, ATP6V1A, BRD8, DPF1, VPS72, ARID1B, INO80C, INO80B, BICRA, ING3, SMARCA1, HDAC1, SF3B1, ATP6AP1, ATP6V1G1,
GATAD2A, NFRKB, POLE3, SMARCD2, BCL11A, CHD4, RNASEK, BAZ1B, ERCC6, SS18, A0A8V0ZZT9, TCIRG1, ATP6V1D, SMARCD1, SMARCE1, MTA1, SMARCB1, SMARCA5, MCRS1, MYBBP1A, ATP6V1C2, PBRM1, ACTR5, UCHL5, RSF1,
CDK2AP2, BCL7B, INO80D, YY2, ATP6V1B2, ACTR6, LUZP1, EP400, ATP6V1E1, SS18L1, SMARCD3, SMARCC2, ATP6V0D1, BCL7A, ARID1A
